GR269666A
Homo sapiens, DSigDB

Evidence: kinase inhibitor profiling, GSK panel

Targets (1):
- ERBB4 (erb-b2 receptor tyrosine kinase 4): 1.76% of control activity at 0.1uM; -14.56% of control activity at 1uM
